Organism: Homo sapiens
Source: Human Phenotype Ontology gene annotations

Genes with this phenotype in their diseases (1):
- NPPA (natriuretic peptide A): atrial standstill 2 (OMIM:615745)

Phenotype: Hyperpepsinogenemia I
The concentration of pepsinogen I in the blood circulation is above the upper limit of normal.
Identifier: HP:0003238
Parent terms: is a Abnormal circulating protein concentration
